Organism: Mus musculus
Source: Alliance of Genome Resources disease annotations
Evidence codes: IEA electronic annotation; TAS traceable author statement

Associated genes (8):
- Cacna1d (calcium channel, voltage-dependent, L type, alpha 1D subunit): implicated, TAS (Cacna1d<tm1Jst>) PMID:26831068
- Myh6 (myosin, heavy polypeptide 6, cardiac muscle, alpha): implicated via orthology, IEA based on MYH6 (Hsa)
- Hcn4 (hyperpolarization-activated, cyclic nucleotide-gated K+ 4): implicated via orthology, IEA based on HCN4 (Hsa); IEA based on hcn4 (Dre)
- Hcn1 (hyperpolarization activated cyclic nucleotide gated potassium channel 1): implicated, TAS (Hcn1<tm2Kndl>) PMID:24218458
- Gnb2 (guanine nucleotide binding protein (G protein), beta 2): implicated via orthology, IEA based on GNB2 (Hsa)
- Scn5a (sodium channel, voltage-gated, type V, alpha): implicated, TAS (Scn5a<em1Coop>) PMID:30371314 | implicated via orthology, IEA based on SCN5A (Hsa)
- Agt (angiotensinogen): implicated via orthology, IEA based on AGT (Hsa)
- Ank2 (ankyrin 2, brain): implicated via orthology, IEA based on ANK2 (Hsa)

Disease: sick sinus syndrome
A condition caused by dysfunctions related to the SINOATRIAL NODE including impulse generation (CARDIAC SINUS ARREST) and impulse conduction (SINOATRIAL EXIT BLOCK). It is characterized by persistent BRADYCARDIA, chronic ATRIAL FIBRILLATION, and failure to resume sinus rhythm following CARDIOVERSION. This syndrome can be congenital or acquired, particularly after surgical correction for heart defects.
Identifier: DOID:13884
Synonyms: Sick Sinus Node Syndrome; Sinus Node Disease; Sinus Node Diseases; sinus node dysfunction; sinus node infection
Parent terms: is a sinoatrial node disease; is a syndrome; is a Sinus Arrhythmia; is a Heart Block
